L-cysteine transmembrane transporter activity
Mus musculus, Gene Ontology annotations

Enables the transfer of L-cysteine from one side of a membrane to the other.

Identifier: GO:0033229
Parent terms: is a sulfur amino acid transmembrane transporter activity; is a neutral L-amino acid transmembrane transporter activity; is a L-amino acid transmembrane transporter activity
Aspect: molecular function
Evidence codes: IBA biological aspect of ancestor; IDA direct assay; IEA electronic annotation; ISO sequence orthology; ISS sequence or structural similarity

Genes annotated directly (3):
- Slc1a2 (solute carrier family 1 (glial high affinity glutamate transporter), member 2): enables, IDA (part of glutathione biosynthetic process) PMID:12614333
- Slc1a1 (solute carrier family 1 (neuronal/epithelial high affinity glutamate transporter, system Xag), member 1): enables, IDA (part of glutathione biosynthetic process) PMID:12614333; IDA PMID:30840898; ISS; IBA; 2 more
- Mfsd12 (major facilitator superfamily domain containing 12): enables, ISS; IBA; IEA; ISO
